# rno-miR-199a-3p

Organism: Rattus norvegicus
Source: miRDB v6.0
Method: targets predicted by MirTarget, scored from 50 to 100; a score above 80 is most likely real

Predicted targets, score 80 to 90 (38):
Sbno2 Ppp2r5e Cdk17 Ppp2r2a Dusp5 Psd2 Nlk Katnbl1 Cep290 Fubp1 Chat Vgll2 Etnk1 Mvb12b Tgif2 Bhmt2 Ankrd44 Nedd4 Scn7a Abcb1a Ankrd13c Kdm3a Map3k4 Slc39a10 Cnih2
Slitrk6 Ptpn4 Sh3glb1 Lrrc1 Abhd3 Ptprz1 Tmtc3 Cyp2c13 Ppp4r2 Slc24a5 Llgl2 Fn1 Tslig2

Predicted targets, score 90 to 100 (19):
- Adamtsl3 (ADAMTS-like 3)
- Aplp2 (amyloid beta precursor like protein 2)
- Bcar3 (BCAR3 adaptor protein, NSP family member)
- C1h9orf40 (similar to human chromosome 9 open reading frame 40)
- Cd151 (CD151 molecule (Raph blood group))
- Cdt1 (chromatin licensing and DNA replication factor 1)
- Gna12 (G protein subunit alpha 12)
- Lrp2 (LDL receptor related protein 2)
- Ndrg1 (N-myc downstream regulated 1)
- Net1 (neuroepithelial cell transforming 1)
- Nova1 (NOVA alternative splicing regulator 1)
- Pak4 (p21 (RAC1) activated kinase 4)
- Pnrc1 (proline-rich nuclear receptor coactivator 1)
- Pon2 (paraoxonase 2)
- Rb1 (RB transcriptional corepressor 1)
- Serpine2 (serpin family E member 2)
- Sinhcaf (SIN3-HDAC complex associated factor)
- Tubgcp3 (tubulin gamma complex component 3)
- Zhx1 (zinc fingers and homeoboxes 1)
